# cell cycle

Organism: Mus musculus
Source: miEAA, miRPathDB GO Biological process mature

microRNAs (6):
- mmu-miR-135a-5p
- mmu-miR-135b-5p
- mmu-miR-1932
- mmu-miR-1948-3p
- mmu-miR-450a-5p
- mmu-miR-713
